mosaic variegated aneuploidy syndrome 1
Homo sapiens, Alliance of Genome Resources disease annotations

A mosaic variegated aneuploidy syndrome that is characterized by slow growth before and after birth, shorter than average height, unusually small head size, and an increased risk of developing cancer in childhood, and that has material basis in homozygous or compound heterozygous mutation in the BUB1B gene on chromosome 15q15.

Identifier: DOID:0080141
Synonyms: chromosomal mosaicism due to mitotic instability; instability mitotic non disjunction syndrome; MVA1; MVA syndrome
Parent terms: is a autosomal recessive disease; is a mosaic variegated aneuploidy syndrome
Evidence codes: IAGP association of genotype and phenotype; IEA electronic annotation

Associated genes (1):
- BUB1B (BUB1 mitotic checkpoint serine/threonine kinase B): implicated, IAGP | implicated via orthology, IEA based on Bub1b (Mmu)
